ZBED6 (zinc finger BED-type containing 6)
Homo sapiens, ChEA3, ARCHS4 co-expression library

Content: the 300 genes whose expression follows the factor's most closely across public RNA-seq samples

Co-expressed genes (300):
BIRC6, MACF1, SMG1P1, NFAT5, MTRNR2L8, KMT2C, SMG1, NOTCH2NLA, PCNX1, UBR4, ZNF460, MTRNR2L1, RNF169, VPS13B, AFF4, PLCG2, MED13, NUFIP2, MED13L, TNR, SMG1P3, NOTCH2, WDFY3, UTRN, BLTP1,
ZC3H11A, UBR5, AHNAK, RLIM, TRIP12, VPS13D, ARFGEF2, VCAN, LPP, PDZD2, NBPF10, NF1, GOLGB1, USP34, TRIO, ASH1L, MTRNR2L6, RANBP2, ASCC3, LNPEP, FNDC3B, LRBA, HELZ, VPS13C, ARHGEF12,
HIPK1, TANC2, HUWE1, LDLR, MTRNR2L4, DST, TEAD1, DMXL1, SZT2, REV3L, SLC38A2, PEAK1, IQGAP1, TIGD1, HERC1, AFF1, ERBIN, HECTD1, AKAP13, RIC1, RALGAPA1, UGGT1, ITGAV, CCDC50, TET2,
SFT2D2, UHMK1, DICER1, PRKDC, IL6ST, AVL9, H3-3A, TJP1, KIF13A, FAT1, MTRNR2L12, OLIG1, FAU, CREB3L2, DNAJC13, USP24, AHR, DOCK1, HECTD4, TBC1D8, B4GALNT2, FNDC3A, NSD1, MEGF11, HTRA1,
ZBTB37, ELK4, CLTC, CHD2, TRPM7, ATG2B, ATP11B, HERC2, CYP4F24P, SETD7, ATM, JMJD1C, ZKSCAN8, NRSN1, SETX, NIPBL, WNK1, MON2, ICE1, RPS15, SPDYE16, TAOK1, RBM15, PHLDB2, PANK3,
FOS, LIMD1, COX4I1, MAP3K2, VPS13A, SPG11, RREB1, PTPN14, ATP2B4, RPL36, SPICE1, ABL2, DSCAM, SLK, PDE4D, MAMLD1, COX6A1, ATRN, MGA, SNRPC, TNPO1, SLC7A2, KIAA1328, BANF1, SLC16A8,
SNRPD2, PLLP, RPL29, ATP9B, LMBR1, COX6B1, PPP1R15B, WDR26, PAM, ATP5MF, PTAR1, SGK1, ASXL2, MCFD2, ARHGEF28, UBA52, FRYL, UBR3, SLMAP, COPA, ARHGAP35, POLR2E, TGOLN2, CLIP1, SACK1A,
RC3H1, TPR, ATP13A3, DYNC1H1, RPAP2, NBPF19, ROCK2, GOLGA4, AHCTF1, TRMT112, SNX13, TIPARP, EPC2, FAT4, DMXL2, ATP5MC2, APOD, STRN, PDS5A, ESYT2, USP53, COXFA4, ANKRD17, ATP5PO, PPEF2,
TASOR2, ZZEF1, NR2C2, BTAF1, ALMS1, UBL5, KIF5B, ATL3, RGPD6, ECPAS, TRRAP, CTNND1, BLOC1S6, ATP6V0C, TLE5, XRN1, EFR3A, RPL15, PPFIBP1, INVS, ITPR2, GOLM2, MAML2, SACS, TANC1,
ATAD2B, KYNU, RPL8, SELENOI, ATF3, RIMBP3C, S100B, NHLRC2, RPS25, GPATCH2L, C1QL2, SCD5, ABRACL, BDP1, CEP192, NHP2, COL20A1, ABHD2, FRK, MYOF, DNAJC10, KMT2A, KRT8P1, MKLN1, ITPRID2,
SYNE1, NDUFA13, PFN1P2, USP32, CFLAR, SUMO2, SMG1P5, NBPF14, CD46, RPL18, ACOT7, NCOA3, FAM120B, ZZZ3, HIPK3, NAV1, CFL1, MBNL1, RPS10, ELOB, BRWD1, SPTBN1, BMPR2, EPG5, NDUFB4,
ARFGEF3, MT-CO1, PABPN1, RPLP1, PDK4, ZNF106, GALNT13, BCAN, SOS2, RPS19, GC, CCDC125, USF3, MT-CO2, GOLPH3, SNRPF, TRAPPC10, URB1, NRCAM, BLTP2, SEMA3C, TIMM13, PUS7L, ANO6, COX5B
